PMC8755441-mmc3.xlsx-ISGsets-IFNs-averageFC-ISGF3-ZP IRF9
Homo sapiens, Enrichr library Rummagene transcription factors

Study: PMC8755441
Set type: gene sets mined from supplementary tables of open-access papers
Resource: https://rummagene.com/

Genes (172):
ALYREF, APOBEC3B, APOBEC3D, APOBEC3F, APOBEC3G, APOBEC3H, ARHGAP17, ARHGAP27, B2M, B3GALNT1, BATF2, BLZF1, BST2, BUB1, C1QTNF3, CCL2, CD274, CD74, CD9, CDKN1A, CHMP5, CIITA, CLEC7A, CMPK2, COMMD5,
CUTA, CXCL10, DDX39A, DDX3X, DDX60, DHX58, DLL1, DTX3L, DUSP5, DYNLT1, EHD4, EIF2AK2, EIF3L, ELF1, EPSTI1, EXT1, FNDC3B, GCA, HERC6, IFI35, IFI44, IFI44L, IFIH1, IFIT2, IFIT3,
IFITM1, IFITM2, IFITM3, IFNB1, IFNE, IFNG, IFNK, IFNL1, IFNL2, IFNL3, IGFBP2, IL17RC, IL6ST, IMPA1, INSIG1, IRF1, IRF3, IRF7, IRF9, ISG15, ISG20, LAMA1, LGMN, LY6E, MAPRE1,
MASTL, MAX, MCL1, MT1X, MT2A, MX1, MX2, MYD88, MYOF, NAMPT, NAPA, NCOA3, NCOA7, NFE2L3, NLRC5, NPAS2, NUDCD1, OAS1, OAS2, OAS3, OASL, OAZ1, ODC1, OGFR, OPTN,
OTOGL, PABPC4, PANX1, PARP10, PARP12, PARP9, PCGF5, PFKFB3, PHACTR4, PI4K2B, PLEKHA4, PLSCR1, PMAIP1, PMM2, PNPT1, PNRC1, PPM1F, PPM1K, PRKD2, PTMA, RAB20, RASGRP3, RBM25, RIGI, RNF213,
RPL22, RPS11, RSAD2, RTP4, SAT1, SCARB2, SERPINE1, SERPING1, SHFL, SLC16A1, SLFN5, SOX9, SP100, SPATS2L, SPHK1, SQLE, SSBP3, STARD5, STAT1, SUN2, TAP1, TAP2, TBP, TCF7L2, TDRD7,
TECR, TENT5A, TGM2, TIMP1, TLK2, TMEM140, TMEM52B, TNFAIP6, TP53INP1, TRANK1, TRIM69, TUBB, TXNIP, UBA7, UBE2L6, UNC93B1, VMP1, WARS1, XAF1, YBX3, ZBP1, ZFYVE26
